Organism: Schizosaccharomyces pombe
Source: PomBase single-locus phenotype annotations

Genes whose perturbation gives this phenotype (1):
- cdk9: cdk9-T212E (amino_acid_mutation, Not assayed or wild type, Enzyme assay data) PMID:16428435; cdk9-T212A (amino_acid_mutation, Not assayed or wild type, Enzyme assay data) PMID:16428435

Phenotype: decreased cyclin-dependent protein kinase activity
A molecular function phenotype in which the observed rate of a cyclin-dependent protein kinase activity is decreased.
Identifier: FYPO:0008170
Parent terms: is a decreased protein kinase activity
